# hereditary spastic paraplegia 30A

Organism: Xenopus laevis
Source: Alliance of Genome Resources disease annotations
Evidence codes: IEA electronic annotation

A hereditary spastic paraplegia 30 that has material basis in heterozygous mutation in the KIF1A gene on chromosome 2q37.

Associated genes (2):
- kif1a.L (kinesin family member 1A L homeolog): implicated via orthology, IEA based on KIF1A (Hsa)
- kif1a.S (kinesin family member 1A S homeolog): implicated via orthology, IEA based on KIF1A (Hsa)

Identifier: DOID:0070647
Synonyms: autosomal dominant spastic paraplegia 30; autosomal dominant spastic paraplegia 30A; spastic paraplegia 30A; SPG30A
Parent terms: is a autosomal dominant disease; is a hereditary spastic paraplegia 30
